hemopoiesis
Xenopus tropicalis, Gene Ontology annotations

The process whose specific outcome is the progression of the myeloid and lymphoid derived organ/tissue systems of the blood and other parts of the body over time, from formation to the mature structure. The site of hemopoiesis is variable during development, but occurs primarily in bone marrow or kidney in many adult vertebrates.

Identifier: GO:0030097
Synonyms: blood cell biosynthesis; blood cell formation; haemopoiesis; hematopoiesis
Parent terms: is a cell development
Child terms with annotated genes: hematopoietic progenitor cell differentiation (11); leukocyte differentiation (27); myeloid cell differentiation (43); embryonic hemopoiesis (3); definitive hemopoiesis (2); myeloid cell development (17); hematopoietic stem cell proliferation (1)
Aspect: biological process
Evidence codes: IBA biological aspect of ancestor; IEA electronic annotation; ISS sequence or structural similarity

Genes annotated directly (3):
- zfp36l2 (ZFP36 ring finger protein-like 2): acts upstream of or within, ISS
- flcn (folliculin): acts upstream of or within, ISS
- melk (maternal embryonic leucine zipper kinase): acts upstream of or within, ISS; IEA

Genes annotated directly: acts upstream of or within, IEA (6):
dll3, flt3, kat8, tbpl2, ciapin1, notch3

Genes annotated directly: involved in, IBA (8):
- rtkn2 (rhotekin 2)
- meis1 (Meis homeobox 1)
- il7r (interleukin 7 receptor)
- runx3 (RUNX family transcription factor 3)
- runx2 (RUNX family transcription factor 2)
- sh2b3 (SH2B adaptor protein 3)
- pgm3 (phosphoglucomutase 3)
- runx1 (RUNX family transcription factor 1)

Further genes annotated to more specific terms (72):
batf, cd79a, pir, cebpe, rab5c, cul4a, relb, hbe1, smim1, atp5if1, cdin1, sbds, kit, armc6, cxcr4, LOC100489117, uba5, cd79b, nbeal2, itk, hhex, bix1.4, LOC100216007, hbz, tcta,
slc25a38, flvcr1, cebpa, tpd52, tet2, hba4, tox, hba2, csf3, casp3.2, eomes, cd3g, lck, hba-l4, nemp1, lyn, rabl3, rag1, hba3, epo, hbe1.2, spib, LOC101735171, lmo2, nap1l1,
bix1.5, jagn1, bix1, bix1.6, efna2, zfpm1, axl, tnfrsf11a, hbg1, csf1r, mpl, cd3e, XB5745823, LOC100491743, jak2, bix1.2, sbno2, hba-l3, hbg2, epas1, prrc2c, hba1
